Gene set: REST_HCT116_hg19_2
Species: Homo sapiens
Database: Harmonizome dataset ENCODE Transcription Factor Binding Site Profiles
Set type: transcription factor binding site profile
Association: gene-transcription factor binding site profile associations by binding of transcription factor near transcription start site of gene in cell line
Measurement: transcription factor DNA-binding by ChIP-seq

Genes (465):
PRLHR, KCNK12, SRRM4, PRSS45P, HMGN2, DNER, HS3ST2, KCNH6, HES2, FSTL4, RIMS2, ACTL6B, RPH3A, FGD2, NPDC1, VSTM2L, HRH3, EXOSC3, CHCHD4, ADCYAP1, NYAP2, RUNDC3A, DIRAS1, GPS2, PTPRO,
KCNB1, MOSMO, TMEM181, GPR35, CASD1, SLC8A2, NPAS4, MIR575, MIR1257, LINC00485, POU4F2, EPC2, PRMT8, ZNF655, DNMT3A, CHKA, TALDO1, GJA10, TMEM43, C19orf73, BICDL1, MAPK7, GRIN1, DISP3, AP3B2,
CBLN1, HHATL, BEX2, LRP3, LOC729911, MAPK8IP1, CHAT, ROBO3, ZNF579, CHRNB2, AMER3, TMTC1, TMEM121B, SEZ6L, ANKHD1, OAS3, SPIRE2, NRXN1, FSTL5, VIP, NXPH1, MIR7-3HG, FOXN4, MIR184, TPH2,
PLSCR5, NTSR2, HES1, GLRA3, UNC13A, CAMKV, P2RX5-TAX1BP3, TRPC7, ZSWIM8, GPRIN1, LIN28A, ATP6V1B2, FBXL16, SNORD88A, DIABLO, SCG2, GRM2, SYT5, ZNF79, SERPINC1, SYT14, INSM2, CEP15, POU4F3, SYN1,
PSD, NELFA, ANK1, CELF3, CACNG2, BSN-DT, PROM1, CHPF, AGO1, OTOP3, PCDH8, CYP2B6, YIF1A, PUS3, CNRIP1, DDX1, ACSL6, HBA2, CNTNAP2, DRD3, ZNF664, MIR1224, MARCHF11, ZNF664-RFLNA, STMN3,
TAOK1, SNORD88B, SLC25A13, RXFP3, GOLGA7B, BCDIN3D, VSIG10L, SCAP, SLC6A5, SLITRK1, CTNNA2, SCN3B, HTR1A, XKR4, CARTPT, PTPRR, INA, SERPINA3, ECSIT, ADO, NRSN1, ANKRD34C, CDK5R1, GLRA1, BPIFA4P,
TNR, PCLO, KCNC2, TAOK3, OSTM1, TMEM196, CCDC92, TMEM131L, IL17F, LRRC24, GOT1, GRM4, DDI1, NIM1K, TKT, MIR3687-1, CDKN2B, GNG4, FGF12, VSX1, SMPD3, SEZ6L2, CRYBA2, GLRA2, FBXL15,
MGAT5B, SLC7A14, NMBR, NSG2, CABP1, ABHD5, SEZ6, SYT6, NABP2, RIC3, CTXN2, PTPRN, ABCB6, CELF4, CRMP1, KRT10, KMT2A, MAPK8IP2, MIR663A, GHSR, MADD, PPFIA3, TMEM198, HCN1, PDE6D,
PAXBP1-AS1, UNC80, BMPR2, CRTC1, DAPK3, ELAVL3, SCGN, PRUNE2, GRIA2, MATCAP1, BARHL1, TRIM4, BRINP1, MIR133B, RNF13, SCHIP1, QSOX2, L1CAM, RELL2, SPINT3, DRD2, PTPRT, ANXA5, MT1DP, PLA2G4C,
BRSK2, PTPRN2, CRIP2, CELF6, B9D1, KCNH4, PAQR4, NEFM, PCDHA13, POU3F1, GRIN3A, CHGB, MIR4523, STXBP5L, LHFPL5, OGDHL, KCNC1, DBX1, CACNA1B, CREG2, TSEN54, C2CD4A, NEFH, CA10, CYB5R4,
PPM1L, KCNH8, GPR6, LHX3, CENPB, CAMK2N2, SVOP, HNF1A, FCRLB, DKK3, KRT86, TBC1D30, DDX25, SYNDIG1L, MARCHF4, LINC00273, BSN, OLFM3, KIAA0319L, RIMKLA, ZSCAN4, JAK1, CNTNAP5, CPLX2, P2RX5,
GDAP1, STMN2, RTN2, CPNE4, ASPHD1, KCNS2, NALF2, DPYSL4, GABARAPL2, ATP6V0A1, SRRM3, DUT, HCN2, FSAF1, SCN1A, SCD, CARMIL3, HCN3, PI15, SEC11C, REST, SYP, HES3, ZNF768, ZSWIM5,
PLBD2, CST6, DYNLL2, MPHOSPH10, GPR78, NTPCR, CEMIP, ABHD2, RNF213, MYO1A, SLC36A4, TMEM179, TMEM145, AGPAT5, NDUFA5, GABBR2, TRIM9, NR6A1, HAUS7, OR2Z1, CALB1, ALK, CPLX1, LGR5, MIR1253,
GNPAT, SPAG9, DPH2, GPR158, SLC17A6, GRM1, GDAP1L1, OR1E1, CADPS, SAP30, SCAMP5, MIR7-3, TIGD3, BDNF, HTR5A, LRIT2, PCSK1, PRG3, CLVS1, FBLL1, TRIM67, SERPINA10, GRID1, SEPHS1, SLC39A3,
CLEC10A, SEC14L5, GUCY1A2, GABRA1, RESP18, EPHA10, FAM24A, NPPB, OSER1, MAPK11, XKR7, RYR1, ACVR1, RAB39A, SYNJ1, CFAP299, PDCD1LG2, SYT4, PENK, NEUROD4, ANKHD1-EIF4EBP3, RAB28, TMEM61, MMP24, LRP11,
ST8SIA3, TRMT61A, SUV39H2, LHFPL4, SCRT1, PARD6A, TTLL11, LOC200726, RAB37, ROCK1P1, SARM1, FAM78B, LIPA, DDX39B, COL5A3, HPCA, MANEAL, PDE2A, CNGA3, PODXL2, MCEE, RAB11FIP4, CNTN1, GSX1, MIR212,
MIR124-2, UCN, PIGH, CACNG3, SCG3, SCN2A, RGL4, SLC68A1, RAB3C, PHYHIPL, GABRD, VTRNA1-3, ACD, DISP2, OPRM1, PCSK2, CLRN1, KRTAP4-5, VTRNA1-1, CPLX3, GJD2, CELSR3, DENND1A, VGF, PHF14,
ABCC8, BEX1, MTCL3, CRH, ABTB3, FGF18, CASKIN2, NMNAT2, SLC35G2, SNTG1, KRT33A, CMAS, APBB1, CLRN1-AS1, SNAP25, FERD3L, SCRT2, IPO13, NPPA, GABRG2, DPP10, SKOR1, MIR3648-1, ONECUT2, CPNE9,
CNTN2, NMS, HDAC3, MIR132, SST, OR1E2, SLC35F4, ANKRD13B, NCDN, VWC2L, RBM45, DENND6B, BSX, CHGA, ABLIM2
